Organism: Homo sapiens
Source: ChEA3 tissue library, liver
Content: genes co-expressed with the factor in samples of this tissue

Co-expressed genes (300):
FMO11P, OR4A19P, PRR20C, RP11-90K18.1, BX072566.1, DUX4L18, OR4G1P, KRTAP13-1, SPATA31E2P, RP11-432M8.5, SLC17A6, REXO1L6P, OR51D1, HCFC2P1, RP11-483E23.9, DUX4L26, GRXCR1, UBDP1, PRR20A, PRR20B, PRR20D, PRR20E, OR5T3, OR5M13P, AGGF1P4,
OR10R1P, CH17-223I5.1, AC062022.1, MTCYBP17, RABEPKP1, RP11-154D9.1, MYCLP2, RP11-633G11.1, AE000660.21, TMCO5A, VN1R4, DUX4L17, GARIN3, RP11-32B5.5, RP11-510P12.1, CT476828.21, CT476828.5, DUX4L19, RP11-61D1.3, RESP18, RPA2P1, BRD7P6, AC144838.2, IGLV3-7, GS1-115M3.4,
PHB2P1, BECN1P2, HSFY1P1, RP5-905H7.6, PGBD4P4, RP11-358N4.5, ZNF72BP, RP11-436P7.2, OR10U1P, OR4F15, RP4-551E13.2, MTND1P31, OR14C36, AC091813.2, OR4A15, SUN5, ROCK1P1, XXBAC-BPG13B8.11, RP11-321E2.2, OR2J2, RP11-317O24.3, RP11-468N14.12, AC079355.1, DEFB104B, DDX18P6,
IRX1P1, OR5D16, ZNF519P3, PPP1R26P4, OR8J2, IGKV3OR2-5, UBFD1P1, PABPC1P8, RP11-140I16.2, OR8K5, CT476828.20, OR5D17P, KRTAP4-2, OR10T2, RBPJP7, DUX4L45, OR5M1, AC171558.1, MAGEA13P, OR4A9P, RP11-574M7.1, RP4-552O12.1, CH507-9B2.2, FRG2DP, RP11-566F5.2,
RP11-89M20.1, CTD-3233P19.7, CPXCR1, ADGRG4, RP1-215K18.4, RP11-232D9.4, OR6K5P, CST13P, PHB1P17, RP11-317P15.6, SERPINA15P, UBQLN1P1, RP11-111A24.1, FAM47B, IGHV3-57, OR5AQ1P, KRTAP24-1, OR1E1, RP11-379K17.2, RP11-191H23.1, GS1-54N10.1, FAM90A6P, LPCAT2BP, RP11-497J7.4, DEFA11P,
RP11-118M12.1, OR5L1, RP11-684B20.1, USP17L22, SPAG11A, XXYAC-YR12DB5.1, OR10G5P, DUXAP3, OR10C1, RP11-659P15.2, DUX4L34, OR2T1, RP11-107P7.6, RP11-378I6.3, RP11-50O21.1, RP11-205M3.1, CH507-254M2.6, AC009299.4, RP11-265D19.7, NOBOX, RCBTB2P1, OPN1MW, OR51S1, RP11-326L9.2, RP11-267C16.2,
OR10J2P, RP11-249L12.1, OR5AP1P, OR4C16, RPL32P35, MTCYBP8, AE000660.4, GS1-466O4.5, USP17L11, ELL2P3, BSNDP1, MTND6P14, OR5W1P, SLC20A1P1, IGHVII-49-1, OR4K17, CDC27P1, OR2AD1P, PGBD4P5, DDX6P1, DPP3P1, RP11-1E11.2, RP11-638D14.1, RP4-736I12.1, RBM22P1,
RP11-287F9.1, OR51A2, AC073464.6, AC009091.1, EIF5P2, RP11-1109M24.15, OR6K2, GAPDHP50, RPS7P9, ACTR3BP5, RP11-856M7.8, OR8G1, ATP2B3, RP11-1396O13.13, CTD-2022H16.1, GNG10P1, RAC1P1, OR5BE1P, RP11-166J5.1, KRTAP4-8, RP11-572H4.1, SYCE3, GAPDHP26, OR7K1P, RP11-291O7.1,
KRTAP3-3, OR51A7, OR4T1P, AC103563.6, OR4H6P, DUX4L16, HMGB3P26, AC104698.2, MTHFD2P4, OR52L1, TMC2, FOXN3P1, AGBL1, OR9G4, RP11-395E19.4, OR2Q1P, OR5H4P, RP11-651H2.1, ZNF804B, CDC27P3, CCL23, MTCO1P23, RP11-420O16.2, FAM90A24, EXOSC3P2,
MGAT4D, THRAP3P1, OR7C2, AP000949.1, PRPS1P1, NDUFA5P9, COX6A2, AMER2, CT47A7, OR11A1, OR4A4P, CTD-2355J17.2, ITPRID1, RP11-736K12.1, ZNF965P, LRRC30, NEUROD4, GRIN2B, OR10AA1P, RP11-411B6.6, RP11-528A4.3, ALDH7A1P3, GARS1P1, RP11-810K23.9, MIPEPP2,
RP11-111A24.2, PCSK5, RP5-925F19.1, CTA-369K23.1, RP11-19H6.1, RP11-589F4.2, ZNF341, TEX35, FXNP1, PRPF38AP1, USP17L6P, GPN3P1, DUX4L25, OR2P1P, ATP5PF, RP11-577N1.2, OR51P1P, RP11-290L1.6, FOXD4L5, KIF2B, MTND2P25, GOLGA6L22, IQCF3, OR9A2, CTD-2651C21.3,
IFNA7, CNGA2, RBM11P1, MAGEB4, OR11J2P, SHD, OR4A11P, OR2B3, RP11-1324A7.2, RP11-313I2.7, RPS6P23, CTD-2533K21.3, RP11-432M8.14, OR5BN1P, RP11-143E21.1, PLCXD2, AC019185.3, PABPC1P6, CTD-2501O3.2, RP1-276J11.2, AC008746.10, RP11-749H20.3, MTND1P20, BMS1P19, SLC35F4

Transcription factor: ZNF705G (zinc finger protein 705G)
